lymphocyte migration
Bos taurus, Gene Ontology annotations

The movement of a lymphocyte within or between different tissues and organs of the body.

Identifier: GO:0072676
Parent terms: is a mononuclear cell migration
Child terms with annotated genes: lymphocyte chemotaxis (13); T cell migration (17); lymphocyte migration into lymphoid organs (4)
Aspect: biological process
Evidence codes: IBA biological aspect of ancestor; IEA electronic annotation; ISS sequence or structural similarity

Genes annotated directly (2):
- GATA3 (GATA binding protein 3): involved in, ISS
- TBX21 (T-box transcription factor 21): involved in, IBA; IEA

Further genes annotated to more specific terms (25):
LOC112442293, CCL3, S1PR1, CCL20, ITGAL, F11R, MSN, CXCL16, CXCL10, WNK1, CD99, MSMP, CXCL17, CCL26, CXCL11, GPR15, GPR183, FUT7, GPR25, CYP7B1, FUT4, GPR15LG, GNAI1, SLC12A2, CCR6
